Increased B Cell Proliferation MP:0005154
Mus musculus, Enrichr library MGI Mammalian Phenotype Level 4 2024

Set type: genes associated with a phenotype
Resource: http://www.informatics.jax.org/

Genes (57):
- Ighm (immunoglobulin heavy constant mu)
- Chrnb2 (cholinergic receptor nicotinic beta 2 subunit)
- Nfkb1 (nuclear factor of kappa light polypeptide gene enhancer in B cells 1, p105)
- Tank (TRAF family member-associated Nf-kappa B activator)
- Bcl3 (B cell leukemia/lymphoma 3)
- Tnfrsf13b (tumor necrosis factor receptor superfamily, member 13b)
- Lyn (Lyn proto-oncogene, Src family tyrosine kinase)
- Nfkbia (nuclear factor of kappa light polypeptide gene enhancer in B cells inhibitor, alpha)
- Plcg2 (phospholipase C, gamma 2)
- CMAHP
- LILRA3
- Slpi (secretory leukocyte peptidase inhibitor)
- Pdcd1 (programmed cell death 1)
- Ncoa3 (nuclear receptor coactivator 3)
- Fasl (Fas ligand)
- Spta1 (spectrin alpha, erythrocytic 1)
- Nfkb2 (nuclear factor of kappa light polypeptide gene enhancer in B cells 2, p49/p100)
- Ikzf3 (IKAROS family zinc finger 3)
- Nr4a1 (nuclear receptor subfamily 4, group A, member 1)
- Lgals9 (lectin, galactose binding, soluble 9)
- Parp14 (poly (ADP-ribose) polymerase family, member 14)
- Bub1b (BUB1B, mitotic checkpoint serine/threonine kinase)
- Gabpb2 (GA repeat binding protein, beta 2)
- Elf4 (E74 like ETS transcription factor 4)
- Syk (spleen tyrosine kinase)
- Cd72 (CD72 antigen)
- Birc3 (baculoviral IAP repeat-containing 3)
- Tyrobp (TYRO protein tyrosine kinase binding protein)
- Gpr132 (G protein-coupled receptor 132)
- Myc (Myc proto-oncogene, bHLH transcription factor)
- Tnfrsf21 (tumor necrosis factor receptor superfamily, member 21)
- IGHA1
- Arhgdib (Rho, GDP dissociation inhibitor beta)
- Ptpn22 (protein tyrosine phosphatase, non-receptor type 22 (lymphoid))
- Pparg (peroxisome proliferator activated receptor gamma)
- Cd22 (CD22 antigen)
- Sfn (stratifin)
- Mag (myelin-associated glycoprotein)
- Plcl2 (phospholipase C-like 2)
- Btla (B and T lymphocyte associated)
- Mark2 (MAP/microtubule affinity regulating kinase 2)
- Samsn1 (SAM domain, SH3 domain and nuclear localization signals, 1)
- Pawr (pro-apoptotic WT1 regulator)
- Pou2af1 (POU domain, class 2, associating factor 1)
- Il2 (interleukin 2)
- Cd81 (CD81 antigen)
- Pkn1 (protein kinase N1)
- Tnip1 (TNFAIP3 interacting protein 1)
- Mfng (MFNG O-fucosylpeptide 3-beta-N-acetylglucosaminyltransferase)
- Dtx1 (deltex 1, E3 ubiquitin ligase)
- Rassf5 (Ras association (RalGDS/AF-6) domain family member 5)
- Rhog (ras homolog family member G)
- Unc93b1 (unc-93 homolog B1, TLR signaling regulator)
- Prkcd (protein kinase C, delta)
- St6galnac2 (ST6 (alpha-N-acetyl-neuraminyl-2,3-beta-galactosyl-1,3)-N-acetylgalactosaminide alpha-2,6-sialyltransferase 2)
- Dok1 (docking protein 1)
- S1pr2 (sphingosine-1-phosphate receptor 2)
